Organism: Homo sapiens
Source: DisGeNET, curated associations
Class: Disease or Syndrome

Associated genes (4):
- EPO (erythropoietin): score 0.32; CTD; 1 papers
- IDH2 (isocitrate dehydrogenase (NADP(+)) 2): score 0.30; CTD; 1 papers
- IL17A (interleukin 17A): score 0.30; CTD; 1 papers
- SOD2 (superoxide dismutase 2): score 0.30; CTD; 1 papers

Disease: CNS disorder
UMLS: C0007682
